Organism: Homo sapiens
Source: miEAA, miRTarBase mature

microRNAs (57):
- hsa-miR-124-3p
- hsa-miR-126-5p
- hsa-miR-1303
- hsa-miR-130a-5p
- hsa-miR-186-5p
- hsa-miR-194-5p
- hsa-miR-1976
- hsa-miR-19b-3p
- hsa-miR-203b-5p
- hsa-miR-23a-3p
- hsa-miR-23b-3p
- hsa-miR-23c
- hsa-miR-298
- hsa-miR-3064-3p
- hsa-miR-3123
- hsa-miR-3124-3p
- hsa-miR-3143
- hsa-miR-379-3p
- hsa-miR-3925-5p
- hsa-miR-3973
- hsa-miR-3978
- hsa-miR-411-3p
- hsa-miR-4261
- hsa-miR-4282
- hsa-miR-4524b-3p
- hsa-miR-4707-5p
- hsa-miR-4722-3p
- hsa-miR-4742-3p
- hsa-miR-4802-3p
- hsa-miR-490-3p
- hsa-miR-519a-3p
- hsa-miR-519b-3p
- hsa-miR-519c-3p
- hsa-miR-520g-3p
- hsa-miR-520h
- hsa-miR-543
- hsa-miR-552-5p
- hsa-miR-556-3p
- hsa-miR-5587-3p
- hsa-miR-579-3p
- hsa-miR-607
- hsa-miR-6077
- hsa-miR-649
- hsa-miR-6504-3p
- hsa-miR-6516-3p
- hsa-miR-664b-3p
- hsa-miR-6718-5p
- hsa-miR-6727-3p
- hsa-miR-6747-3p
- hsa-miR-6763-3p
- hsa-miR-6778-3p
- hsa-miR-6801-5p
- hsa-miR-7-5p
- hsa-miR-7154-5p
- hsa-miR-8060
- hsa-miR-873-5p
- hsa-miR-96-3p

microRNA set: SPTY2D1
